# GOBP_CELL_GROWTH

Organism: Homo sapiens
Source: MSigDB 2026.2.Hs, GO biological process

cell growth

Members (425):
ABL1, ACSL4, ACVR1B, ACVRL1, ADAM10, ADAM15, ADAM17, ADCY10, ADIPOR1, ADNP, AGT, AGTR1, AGTR2, AKAP6, AKT1, ALCAM, ANAPC2, APOE, APP, ARHGAP4, ARHGEF11, ARIH2, ARMC12, ATAD3A, AUTS2,
AVP, AVPR1A, BAP1, BCAR1, BCL11A, BCL2, BCL6, BDKRB1, BDNF, BIN3, BLTP1, BMP10, BMPR2, BRAT1, BRCA1, BSG, BST2, BTG1, C9orf72, CACNG7, CAMK2D, CAPRIN2, CAV3, CCAR2, CCDC85B,
CCN3, CD38, CDC42, CDH1, CDH2, CDHR2, CDK11A, CDK11B, CDK5, CDKL3, CDKL5, CDKN1A, CDKN1B, CDKN2A, CDKN2AIP, CDKN2C, CDKN2D, CEACAM1, CEP43, CFL1, CGRRF1, CHPT1, CIB1, CISH, CLASP2,
CLSTN3, COBL, CPNE1, CPNE5, CPNE6, CPNE8, CPNE9, CREB3, CRK, CRLF3, CRYAB, CSNK2A1, CSNK2A3, CTDP1, CTDSPL2, CTNNB1, CTTN, CXCL12, CXCL16, CYBA, CYFIP1, CYFIP2, CYP27B1, DAB2, DACT3,
DCAF13, DCBLD2, DCC, DCLK1, DCSTAMP, DCUN1D3, DCUN1D5, DDX3X, DDX49, DERL2, DIP2B, DISC1, DNAJB2, DNM2, DNPH1, DSCAM, EBAG9, EDN1, EDN2, EDN3, EDNRA, EFNA5, EGFR, EGLN2, EI24,
EIF2AK4, EIF4G1, EIF4G2, ENO1, ENPP1, EPHA7, EPHX2, ERBB2, ESR2, EXOSC2, EXOSC4, EXOSC9, EXTL3, FAM107A, FBP1, FGF13, FHL1, FLRT1, FLRT3, FOXL2, FOXP1, FRZB, G6PD, GAS1, GATA4,
GDF2, GDI1, GJA1, GNG4, GOLGA4, GSK3A, GSK3B, H3-3A, H3-3B, H3-5, HBEGF, HDGFL2, HEMK2, HNF4A, HPN, HRG, HSPA1A, HSPA1B, HYAL1, HYAL2, IGF1, IGFBP1, IGFBP7, IGFBPL1, IL17B,
IL17RA, IL17RB, IL2, IL9, IMPACT, ING1, ING4, ING5, INHBA, INO80, INS, IP6K2, ISLR, ISLR2, ITCH, ITGA4, ITSN2, JADE1, JUP, KAT7, KAZALD1, KIAA0319, KIF14, KIF26A, KLHL22,
KMT2D, KRT17, L1CAM, LAMTOR1, LAMTOR2, LATS2, LGI1, LIMK1, LINC01134, LLPH, LTBP4, MACF1, MAD2L2, MAG, MAP1B, MAP2, MAP2K5, MAP3K13, MAPKAP1, MAPT, MEAF6, MEG3, MEGF8, MEIS1, MFSD2A,
MINAR1, MIR195, MIR199A1, MIR199B, MIR19A, MIR19B1, MIR208A, MIR23A, MIR24-1, MLST8, MMP14, MSX1, MT3, MTOR, MTPN, MUC12, MUL1, MYL2, NAIF1, NCBP1, NDRG3, NEDD4L, NET1, NLGN3, NME6,
NPPA, NPPB, NPR1, NPR2, NRCAM, NRG1, NRG3, NRN1, NRN1L, NRP1, NRP2, NTN1, NUBP1, OGFR, OLFM1, OSGIN1, OSGIN2, OSTN, PABIR1, PAFAH1B1, PAK1, PAK4, PAK5, PAPPA2, PDLIM5,
PHB1, PLAA, PLXNA3, PLXNA4, PML, POSTN, POU4F2, PPARA, PPARD, PPP1R9B, PPP3CB, PPT1, PRDM11, PRICKLE1, PRKCQ, PRKG1, PRKN, PRR5, PRSS2, PSMD10, PSRC1, PTCH2, PTPRJ, PTPRS, PUM2,
RAB21, RACK1, RARG, RASAL1, RASGRP2, RB1, RBBP7, RERG, RGMA, RGS2, RGS4, RICTOR, RIMS1, RIMS2, RNF157, RNF6, ROS1, RPS6KA1, RPS6KA3, RPTOR, RTN4, RTN4R, RUFY3, S100A8, S100A9,
S100B, SCGB3A1, SDCBP, SEMA3A, SEMA3F, SEMA3G, SEMA4D, SEMA5A, SEMA5B, SEMA6C, SEMA6D, SEMA7A, SERTAD2, SERTAD3, SESN1, SESN2, SFN, SFRP1, SFRP2, SH3BP4, SH3GL2, SHTN1, SIN3A, SIPA1, SLC23A2,
SLC25A33, SLC39A12, SLC44A4, SLC9A1, SLC9A6, SLIT1, SLIT2, SLIT3, SMAD3, SMAD4, SMAD7, SMARCA2, SMARCA4, SMURF1, SNX32, SOCS2, SORBS2, SOX17, SOX9, SPHK1, SPHK2, SPOCK1, SPP1, SSNA1, ST7L,
ST8SIA2, STK11, STK3, SUPV3L1, SYT1, SYT17, SYT2, SYT3, SYT4, TAF9B, TAOK2, TCHP, TEAD1, TGFB1, TGFB2, TGFBR1, TMEM108, TMEM196, TMEM97, TNC, TNN, TOMM70, TP53, TP53TG5, TRAF3IP2,
TRIM32, TRIM46, TRPC5, TRPV2, TSC22D4, TSPYL2, TWF2, UCN, ULK1, ULK2, UNC13A, URI1, USP9X, VEGFA, VGLL4, VIM, WASF1, WFDC1, WT1, XBP1, YAP1, YY1, ZC3H12D, ZFYVE27, ZNF639

Exact source: GO:0016049
